# FAM214B

Organism: Homo sapiens
Source: miEAA, miRTarBase mature

microRNAs (9):
hsa-miR-6895-3p hsa-miR-6876-3p hsa-miR-6818-3p hsa-miR-1182 hsa-miR-136-5p hsa-miR-335-5p hsa-miR-626 hsa-miR-6845-3p hsa-miR-593-3p
